Organism: Homo sapiens
Source: Enrichr library DisGeNET
Set type: genes associated with a disease
Resource: https://www.disgenet.org

Genes (17):
- TP63 (tumor protein p63)
- CDKN2A (cyclin dependent kinase inhibitor 2A)
- APC (APC regulator of Wnt signaling pathway)
- MSH2 (mutS homolog 2)
- CEACAM5 (CEA cell adhesion molecule 5)
- MGMT (O-6-methylguanine-DNA methyltransferase)
- SEPTIN9
- KRAS (KRas proto-oncogene, GTPase)
- GNAS (GNAS complex locus)
- MUC5AC (mucin 5AC, oligomeric mucus/gel-forming)
- RASSF2 (Ras association domain family member 2)
- MSH6 (mutS homolog 6)
- PMS2 (PMS1 homolog 2, mismatch repair system component)
- MLH1 (mutL homolog 1)
- TP53 (tumor protein p53)
- EPCAM (epithelial cell adhesion molecule)
- BRAF (B-Raf proto-oncogene, serine/threonine kinase)

Gene list: Adenoma, Villous
